Phenotype: increased cellular hercynylselenocysteine level during vegetative growth
Species: Schizosaccharomyces pombe
Database: PomBase single-locus phenotype annotations
Description: A cell phenotype observed in the vegetative growth phase of the life cycle in which the amount of hercynylselenocysteine measured in a cell is higher than normal.
Identifier: FYPO:0003520
Synonyms: increased hercynylselenocysteine level during vegetative growth
Parent terms: is a increased level of substance in cell during vegetative growth

Genes whose perturbation gives this phenotype (1):
- egt1 (ergothioneine biosynthesis protein Egt1): egt1+ (wild_type, Overexpression, Substance quantification) PMID:24828577
